# integral component of plasma membrane (GO:0005887)

Organism: Danio rerio
Source: FishEnrichr library GO Cellular Component 2018
Set type: genes annotated to a Gene Ontology cellular component

Genes (906):
gpr34b, mchr1b, tspan13b, p2ry10, slc15a1a, slco1c1, si:ch211-229c8, opn7c, pcdh1g13, bambia, tspan9a, uts2r1, olfcq8, trpm7, miga2, drd2a, parapinopsinb, si:dkey-148a17, bcap29, si:dkey-1h24, tmtops2b, parietopsin, cd81b, upk1a, si:dkey-163m14,
ntrk1, grm2a, adgre5b.1, pcdh18b, htr7b, glrbb, ankhb, galr1a, pcdh9, si:ch211-261n11, kcnk7, trpc2b, adra2a, kcnh3, grm3, ryk, pcdh1g12, gpr55a, asic1c, cd81a, slc38a4, slc28a1, or92a7, mchr1a, lhcgr,
kcnk18, adrb3a, tas1r2, slco4a1, clcn2a, slc38a3a, aqp8b, fgfr4, cysltr1, si:ch73-125k17, plppr5b, sema4gb, pcdh2g7, bmpr1bb, si:ch211-199f5, si:dkey-23c22, olfcj1, clcn4, adra1d, LOC101882451, taar12m, sema7a, mst1ra, kcnh8, tlr18,
LOC100334739, bmpr1ab, sgms2b, plxna3, slc4a11, bmpr1aa, slc4a4b, tgfbr2b, slc24a5, pcdh2g9, olfcv2, glra4b, miga1, slc2a8, tshr, erbb4a, avpr2l, tlr20, rxfp3, dlg1b, zgc:113223, adrb2a, htr2b, asic4b, opn1mw4,
zgc:123181, pcdh8.1, slc16a8, gabrp, rhd, insrb, psen2, opn9, oprd1b, rom1b, cemip2, trpv6, or90j1, rhcgl1, clcn5a, pcdh1g27, tmtops3b, trpc2a, dlg3, ntrk2a, slc20a2, chrne, tlr19.1, pcdh2a35, ric3b,
plxnb3, acvr1ba, si:dkey-101k6, slc38a5b, LOC100331077, LOC571043, slc24a4b, or90d3, kcnh1a, olfch1, rgra, LOC101886918, atp2b3a, trpc5a, tspan2a, ddr1, tlr4bb, slc38a2, nlgn4xb, tspan36, taar10, otop1, slc17a5, orai1b, tlr1,
opn1lw1, sema3fb, slc16a6a, nlgn4xa, plxna1a, ajap1, htr1d, gabra6b, pcdh1g3, trabd2b, ddr2b, opn7a, clcn1b, slc26a2, pcdh1a, olfcq3, tspan4b, chrng, has1, LOC101885188, gabrr1, olfcq5, pcdh1g9, adra2db, stra6,
chrnb5b, taar20j, gpr88, epha8, prokr1a, bmpr2a, pcdh1g28, slc23a1, igf1ra, or93a1, or90h4, slc20a1a, cmklr2, fgfr3, kcnk10a, bmpr1ba, gpr34l, prph2lb, kcnk17, kcnh4b, f2rl1.1, gabrb4, adgrd2, csf1ra, galr2b,
gabra1, olfcg4, adgrg3, plxna2, slc16a5b, olfcg6, pcdh7b, olfcg9, oprd1a, sema3g, plxnb2a.1, chrna5, ntrk2b, shisa9b, ppap2d, aqp8a.1, chrm1b, gpr174, ltb4r2a, ddr2l, clcn3, pcdh1g29, olfcq10, olfcq4, htr1aa,
olfcq19, rxfp2b, slc24a1, si:ch211-48m9, adra1aa, erbin, gpr17, sema3h, galr1b, si:dkey-183c2, si:ch211-203b20, kcnh5a, adgrb1a, sema4d, slc26a6l1, tspan33b, kcnk10b, pcdh2g6, si:ch73-380n15, tmem150b, kcnh4a, opn8b, chrna9a, kcnh6b, pcdh2g8,
taar14i, avpr2aa, npffr1l3, sc:d0202, slco3a1a, LOC101884647, lgr4, clcn2c, plpp5, fgfr1a, si:ch211-132p1, has3, slc26a10, rrh, flt4, htr1ab, sema3aa, tspan5b, LOC100006797, sstr1a, chrna2a, drd4-rs, tspan34b, or90a1, olfcx2,
rhbg, pcdh2g29, opn6b, scara5, si:dkey-246g23, slc4a10a, opn8c, or90b2, prph2a, adgrl4, chrm5b, dscama, slc38a5a, gpr22a, zgc:153631, adgrg11, opn1sw2, chrnb3a, si:ch211-234h8, trpc3, gpr22b, slc24a3, LOC100535160, p2ry8, opn4xa,
pcdh7a, ror2, abcc8b, htr1fb, slc16a6b, adra1ab, shank3a, cd82b, plpp1a, kcnk9, olfcs1, sema3e, gpr34a, ephb3a, kcnk13a, avpr1ab, grpr, slc38a6, sema6cb, htr5ab, musk, or93a7, nlgn2b, rhcgb, gnrhr1,
chrm3b, gnrhr4, cav2, csf1rb, ntrk3b, pi4k2a, kdrl, plxnb1b, pcdh2a29, atp2b4, plpp2a, kcnk3a, sgms1a, sema3gb, tspan4a, htr1e, coq2, znrf3, adgre10, slc26a11, kcnk1b, kcnk13b, htr2aa, plppr2a, ek1,
olfcd3, slc26a1, pcdh2g12, sema4c, pcdh20, slc34a2b, npffr1l1, tspan14, gabrr2a, nlgn3b, slc16a12a, opn1lw2, slc26a6.1, si:ch1073-450f2, slc2a12, grm8b, pcdh1g18, tlr3, pcdh2g17, plpp2b, pcdh1g14, rh50, mfsd2aa, opn1sw1, tspan18b,
hrh1, pcdh1b, slc16a12b, olfck2, f2r, taar20b1, si:ch73-193i2, opn1mw1, ltb4r2b, adgrl1a, grm6a, bcap31, LOC100007225, si:dkey-33c3, sema3ab, LOC798522, pcdh1g2, insra, scrib, adgrl2a, cd9a, erbb3b, olfcv3, plppr5a, ephb3,
slc4a4a, slc2a10, zgc:64051, drd3, gabra2a, kcnk5a, gpr65, htr6, LOC100333265, avpr2ab, gabrg2, epha4a, slc16a9a, trpc1, mertka, chrna1, robo3, slc4a2b, dlg4b, pcdh2a32, casr, rhcga, olfcg2, trpc7a, rxfp2a,
gabrr3a, adgre14, abcc8, nlgn2a, olfcs2, opn7d, olfcu1, plppr3a, grm1b, epha7, kcnh7a, htr5aa, tspan15, sema6bb, slco1f4, plxnb1a, il6st, tspan2b, adra2c, gabrd, slco2a1, si:ch211-39a7, fgfr1b, kcnk1a, chrm3a,
atp2b2, slitrk6, lpar4, LOC103909937, tas1r3, cd151l, samd8a, slc24a4a, gabra6a, hrh3, tspan5a, valopa, asic4a, olfcg1, slc39a5, tspan37, htr7a, sstr1b, slc39a8, grm5a, met, si:dkey-9i23, gabra3, shank1, gprc6a,
tyro3, aph1b, shisa9a, opn4a, lpar6b, shank2b, slc16a13, adgre7, grid2, slco5a1b, epha3, ddr2a, clca1, chrm4a, sema3d, chrnb5a, oxtrb, kita, si:ch1073-155h21, gabrz, glra2, zgc:194202, alk, olfcq9, oprl1,
f2r2.1, olfcg12, tsen54, adgrg7.1, kcnk4a, valopb, npffr2a, sgms1b, npffr1l2, htr1fa, slc22a2, opn4b, tspan1, gja3, hvcn1, epha2b, tmtops3a, si:dkey-96n2, rxfp2l, epha4l, slc16a7, atp2b1a, pcdh1g31, kiss1rb, chrm2a,
slc26a5, htr1b, slco1f2, LOC100334356, pcdh1g1, gabrb1, rom1a, oprk1, cdhr1a, taar19g, pcdh15b, sema4ba, si:dkey-178o16, LOC100330554, prom1b, pdgfra, si:ch211-132e22, slc15a1b, trpc6a, adgrb3, or90b1, si:ch211-127b11, plppr1, si:ch211-261a10, gabra5,
egfra, sstr3a, kcnk3b, or137-9, adgrb2, slc23a2, gpnmb, kitb, slc4a2a, clcn5b, olfcq1, scn8aa, pcdh1g33, LOC100330650, or90d2, kcnk2b, pcdh1g30, tspan3b, slc16a1a, glra3, LOC100329768, grm8a, slco2b1, gpr101, LOC108191529,
ephb2a, tgfbr1b, htr3b, adgrg4a, chrnb1l, sema4e, acvr2aa, shank3b, tspan3a, chrnd, grm6b, has2, slc15a2, slc4a1a, pcdh17, drd4b, si:dkey-27n14, nlgn3a, plxna4, pcdh2a22, chrna7a, tspan13a, epha2a, bmpr2b, or137-8,
olfck1, slc38a3b, prph2la, prph2b, pcdh1g22, chrna2b, mst1rb, adgrg1, cysltr2a, lgr6, chrna10a, tek, cav3, slco1f1, fgfr2, pcdh1g26, rxfp1, si:dkeyp-3f10, pcdh2g1.2, opn4xb, si:ch73-208g10, pcdh2a28, si:zfos-169g10, ros1, slc39a4,
slc16a9b, gpr20, slc4a5b, olfcg3, LOC100005512, pcdh2a1, slco1e1, cav1, tmem130, si:dkey-49n23, flt3, taar19s, tspan12, pcdh2a8, plpp3, kcnh5b, slc24a2b, LOC566194, opn3, grm2b, ephb1, plxna1b, adgre16, olfcq6, LOC101885642,
pcdh2a27, abcc9, pcdh2a33, sstr2b, lpar5b, cd82a, LOC101883414, si:ch211-117c9, prom2, slc16a5a, gpr84, fshr, chrna4b, opn6a, slc2a13b, gabrg1, slc34a2a, olfcg5, or90e2, acvr1l, atp1a1a, gpr18, oprm1, ntrk3a, trabd2a,
htr7c, pcdh1g32, mchr2, drd4a, slco1d1, ror1, pcdh11, mfsd2ab, atp2b1b, slc20a1b, ephb4a, pcdh19, adgrd1, ltb4r, slc4a8, adrb1, taar19t, si:ch73-151m17, chrnb4, kcnk6, tlr4ba, slc16a1b, ephb2b, cckar, slc26a3.1,
slc39a6, atp2b3b, dlg2, gja8b, slc16a4, hrh2b, cd37, LOC103911912, pcdh2a39, clcn2b, tie1, opn1mw3, olfcd1, vmn2r1, nmbr, cd63, oxtra, kcnh1b, psen1, gpr35, pmela, sema3fa, sema3b, glrba, plxnc1,
slc4a1b, si:ch211-66e2, slco5a1a, adrb3b, adgre9, trpc6b, cysltr2b, scn1ba, gabrb3, erbb4b, slc16a3b, tspan18a, gabra4, tas1r1, tm4sf21b, si:ch73-139j3, zgc:110329, si:ch211-129c21, plppr3b, trpc4a, olfcv1, olfcg8, LOC100329589, cav4a, ret,
trpc4b, pcdh18a, clca5, pcdh12, gnrhr2, olfck3, plppr2b, lpar6a, adra2b, acvr1bb, plppr4a, sstr5, drd2b, zgc:153759, igf1rb, or92a1, pcdh10b, adrb2b, si:ch73-40a2, htr2cl1, ephb4b, tspan31, LOC101882338, pcdh2g16, tmtopsb,
sema6d, opn5, asah2, tlr4al, acvr2ba, asic1b, chrm5a, chrnb2, adra2da, cftr, plpp4, sema3c, kcnk15, zgc:114041, LOC101882856, clcn1a, LOC799194, chrm1a, rho, gabrb2a, lmtk2, grm1a, acvrl1, kcnh6a, kcnk12,
tgfbr1a, sema3ga, si:ch211-113g11, cel.1, sgms2a, opn1mw2, si:ch211-286f9, si:dkey-47k20, gpr184, tspan9b, hcrtr2, adra1ba, pcdh2a30, tenm3, slc39a14, si:dkey-165n16, sema4ab, galr2a, elovl5, sstr2a, pcdh1a6, pcdh2g3, si:ch1073-513e17, cav4b, glra4a,
pmelb, ephb6, erbb3a, trpv4, zgc:114200, si:ch211-119o8, gpr4, slc26a4, tspan11, chrna6, kdr, olfcw1, si:ch73-233f7, epha4b, glra1, avpr1aa, kiss1ra, si:ch211-74m13, clcnk, olfcq2, si:ch211-256e16, cd151, erbb2, htr4, cd9b,
LOC794598, prokr1b, epha6, adgrg6, trpv1, chrnb1, slc4a7, LOC571123, slc4a10b, chrm2b, prom1a, htr2cl2, chrnb3b, gabrr2b, grm5b, si:dkey-247m21, nlgn1, grm4, slc39a10, htr3a, rhol, ltk, slc2a6, adgre15, plxnb2b,
sema4ga, rhag, tspan33a, drd2l, si:dkey-42l23, asic1a, chrna3, htr2ab, or92a2, pcdh1g5, si:ch73-379f7, acvr2ab, kcnh2a, si:ch73-335m24, tlr21, pcdh2g20, kcnk2a, adra1bb, kcnk5b, opn4, LOC100331938, tlr2, tspan7, pcdh2a26, kcnk12l,
dlg1a, si:ch73-379j16, flt1, pcdh15a, sema4bb, LOC562831
